Organism: Homo sapiens
Source: Human Phenotype Ontology gene annotations

Genes with this phenotype in their diseases (5):
- AMACR (alpha-methylacyl-CoA racemase): Congenital bile acid synthesis defect type 4 (ORPHA:79095, occasional); congenital bile acid synthesis defect 4 (OMIM:214950, 1/1)
- VIPAS39 (VPS33B interacting protein, apical-basolateral polarity regulator, spe-39 homolog): arthrogryposis, renal dysfunction, and cholestasis 2 (OMIM:613404)
- VPS33B (VPS33B late endosome and lysosome associated): arthrogryposis, renal dysfunction, and cholestasis 1 (OMIM:208085, 12/16)
- AKR1D1 (aldo-keto reductase family 1 member D1): Congenital bile acid synthesis defect type 2 (ORPHA:79303, very frequent)
- HSD3B7 (hydroxy-delta-5-steroid dehydrogenase, 3 beta- and steroid delta-isomerase 7): congenital bile acid synthesis defect 1 (OMIM:607765)

Phenotype: Giant cell hepatitis
Chronic hepatitis characterized by parenchymal inflammation with formation of large multinucleated hepatocytes in response to a variety of insults to the liver.
Identifier: HP:0200084
Parent terms: is a Hepatitis
